Organism: Danio rerio
Source: FishEnrichr library GO Biological Process GeneRIF Predicted zscore
Set type: genes predicted for the term from their co-expression with genes already linked to it

Genes (84):
- ajuba (ajuba LIM protein)
- akt2 (AKT serine/threonine kinase 2)
- anln (anillin, actin binding protein)
- atf6 (activating transcription factor 6)
- atp1a2a (ATPase Na+/K+ transporting subunit alpha 2a)
- atp2a1 (ATPase sarcoplasmic/endoplasmic reticulum Ca2+ transporting 1)
- boc (BOC cell adhesion associated, oncogene regulated)
- cad (carbamoyl-phosphate synthetase 2, aspartate transcarbamylase, and dihydroorotase)
- cav3 (caveolin 3)
- cdh1 (cadherin 1, type 1, E-cadherin (epithelial))
- cdon (cell adhesion associated, oncogene regulated)
- celf1 (cugbp, Elav-like family member 1)
- cemip2 (cell migration inducing hyaluronidase 2)
- chrnd (cholinergic receptor nicotinic delta subunit)
- col11a2 (collagen, type XI, alpha 2)
- col18a1a (collagen type XVIII alpha 1 chain a)
- col2a1a (collagen, type II, alpha 1a)
- col2a1b (collagen, type II, alpha 1b)
- col4a5 (collagen type IV alpha 5 chain)
- col4a6 (collagen, type IV, alpha 6)
- crb3a (crumbs cell polarity complex component 3a)
- dag1 (dystroglycan 1)
- dla (deltaA)
- dld (deltaD)
- dtnba (dystrobrevin, beta a)
- epha4a (eph receptor A4a)
- ephb4b (eph receptor B4b)
- fbn3 (fibrillin 3)
- fbxo5 (F-box protein 5)
- fgfr1a (fibroblast growth factor receptor 1a)
- fgfr2 (fibroblast growth factor receptor 2)
- frem1b (Fras1 related extracellular matrix 1b)
- frem3 (Fras1 related extracellular matrix 3)
- gli1 (GLI family zinc finger 1)
- gli2b (GLI family zinc finger 2b)
- gna13a (G protein subunit alpha 13a)
- hoxd4a (homeobox D4a)
- hspg2 (heparan sulfate proteoglycan 2)
- igf2bp1 (insulin like growth factor 2 mRNA binding protein 1)
- inppl1a (inositol polyphosphate phosphatase like 1a)
- jmjd6 (jumonji domain containing 6, arginine demethylase and lysine hydroxylase)
- klf2a (KLF transcription factor 2a)
- lef1 (lymphoid enhancer binding factor 1)
- llgl1 (LLGL scribble cell polarity complex component 1)
- mef2ca (myocyte enhancer factor 2ca)
- meis1b (Meis homeobox 1 b)
- meis3 (myeloid ecotropic viral integration site 3)
- micall2b (mical-like 2b)
- mybpc1 (myosin binding protein C1)
- mybpc2b (myosin binding protein Cb)
- myh10 (myosin, heavy chain 10, non-muscle)
- mylpfa (myosin light chain, phosphorylatable, fast skeletal muscle a)
- myo18aa (myosin XVIIIAa)
- myo18ab (myosin XVIIIA b)
- myo1b (myosin IB)
- myod1 (myogenic differentiation 1)
- ngs (notochord granular surface)
- notch3 (notch receptor 3)
- nr2f1a (nuclear receptor subfamily 2, group F, member 1a)
- nsmaf (neutral sphingomyelinase (N-SMase) activation associated factor)
- pdgfra (platelet-derived growth factor receptor, alpha polypeptide)
- plod1a (procollagen-lysine, 2-oxoglutarate 5-dioxygenase 1a)
- ppp2r3a (protein phosphatase 2, regulatory subunit B'', alpha)
- prpf8 (pre-mRNA processing factor 8)
- rapsn (receptor-associated protein of the synapse, 43kD)
- rarab (retinoic acid receptor, alpha b)
- rbm24b (RNA binding motif protein 24b)
- ruvbl2 (RuvB-like AAA ATPase 2)
- scrib (scribble planar cell polarity protein)
- six1b (SIX homeobox 1b)
- smyd1b (SET and MYND domain containing 1b)
- smyhc1 (slow myosin heavy chain 1)
- sox19b (SRY-box transcription factor 19b)
- spns2 (SPNS lysolipid transporter 2, sphingosine-1-phosphate)
- srgap2 (SLIT-ROBO Rho GTPase activating protein 2)
- stac3 (SH3 and cysteine rich domain 3)
- sulf1 (sulfatase 1)
- tnnt2c (troponin T2c, cardiac)
- tnnt3a (troponin T type 3a (skeletal, fast))
- top2a (DNA topoisomerase II alpha)
- vangl2 (VANGL planar cell polarity protein 2)
- vclb (vinculin b)
- yap1 (Yes1 associated transcriptional regulator)
- znf385c (zinc finger protein 385C)

Gene list: neuromuscular process (GO:0050905)
